# thryoid nodules; thyroid nodule

Organism: Homo sapiens
Source: Harmonizome dataset GAD Gene-Disease Associations
Set type: disease
Association: gene-disease associations curated from genetic association studies
Measurement: genetic association by data aggregation from genome-wide association and other genetic association studies

disease cluster belonging to disease group metabolic (Genetic Association Database)

Genes (7):
- GSTM1 (glutathione S-transferase mu 1)
- BRAF (B-Raf proto-oncogene, serine/threonine kinase)
- CYP1A1 (cytochrome P450 family 1 subfamily A member 1)
- GSTT1 (glutathione S-transferase theta 1)
- TP53 (tumor protein p53)
- NRAS (NRAS proto-oncogene, GTPase)
- KRAS (KRas proto-oncogene, GTPase)
